Organism: Caenorhabditis elegans
Source: WormBase anatomy annotations

Genes expressed here (1):
- dig-1 (Mesocentin): WBPaper00028377

Structure: SM3L.a
post-embryonic cell of pedigree SM3L.a
Identifier: WBbt:0007336
Parent terms: is a post-embryonic cell
